Structure: AIAL
Species: Caenorhabditis elegans
Database: Alliance of Genome Resources curated wild-type expression
Description: Amphid interneuron
Identifier: WBbt:0003989
Parent terms: is a head neuron; is a AIA; is a embryonic cell; part of ventral ganglion (ant)

Genes expressed here (50):
- ceh-21 (Homeobox protein ceh-21): (L4 larva Ce, in situ reporter) PMID:32814896
- gpla-1 (Bursicon): (Nematoda Life Stage, immunohistochemistry) PMID:19735483
- glr-2 (Glutamate receptor 2): (Nematoda Life Stage, in situ reporter) PMID:35119366; (Nematoda Life Stage, in situ reporter) PMID:33378642; 3 more
- glc-3 (Ig-like domain-containing protein): (Nematoda Life Stage, in situ reporter) PMID:33378642
- nmur-1 (G-protein coupled receptors family 1 profile domain-containing protein): (Nematoda Life Stage, in situ reporter) PMID:32350283
- unc-17 (Vesicular acetylcholine transporter unc-17): (Nematoda Life Stage, in situ reporter) PMID:26705699; (Nematoda Life Stage, immunohistochemistry) PMID:11493519
- ceh-30 (Homeobox protein ceh-30): (L4 larva Ce, in situ reporter) PMID:32814896
- gpa-2 (Guanine nucleotide-binding protein alpha-2 subunit): (Nematoda Life Stage, in situ reporter) PMID:9055081
- ceh-39 (Homeobox protein ceh-39): (L4 larva Ce, in situ reporter) PMID:32814896
- scd-2 (ALK tyrosine kinase receptor homolog scd-2): (Nematoda Life Stage, in situ reporter) PMID:21414922; (Nematoda Life Stage, in situ reporter) PMID:24353061
- calu-1 (EF-hand domain-containing protein;Reticulocalbin-3): (adult Ce, in situ reporter) PMID:36979156; (dauer larva Ce, in situ reporter) PMID:36979156
- unc-39 (Homeobox protein unc-39): (Nematoda Life Stage, in situ reporter) PMID:33378642; (L4 larva Ce, in situ reporter) PMID:32814896
- del-4 (Amiloride-sensitive sodium channel): (Nematoda Life Stage, in situ reporter) PMID:29301909
- unc-103 (Cyclic nucleotide-binding domain-containing protein;Potassium voltage-gated channel unc-103): (Nematoda Life Stage, in situ reporter) PMID:16399684
- ceh-44 (Homeobox protein cut-like ceh-44): (L4 larva Ce, expression assay) PMID:32814896
- ceh-82 (Homeobox domain-containing protein): (L4 larva Ce, in situ reporter) PMID:32814896
- sra-11 (Serpentine receptor class alpha-11): (Nematoda Life Stage, in situ reporter) PMID:33378642; (Nematoda Life Stage, in situ reporter) PMID:15177025; 2 more
- ins-1 (Insulin-like peptide INSL5): (Nematoda Life Stage, in situ reporter) PMID:24353061; (Nematoda Life Stage, in situ reporter) PMID:35017611; 3 more
- flp-2 (SPREPIRF-amide): (Nematoda Life Stage, in situ reporter) PMID:24353061; (Nematoda Life Stage, in situ reporter) PMID:15236235
- ceh-58 (Homeobox domain-containing protein): (L4 larva Ce, expression assay) PMID:32814896
- flp-1 (SQPNFLRF-amide): (Nematoda Life Stage, in situ reporter) PMID:15236235
- ceh-100 (Homeobox domain-containing protein): (L4 larva Ce, expression assay) PMID:32814896
- ceh-89 (Homeodomain-only protein): (L4 larva Ce, expression assay) PMID:32814896
- npr-5 (G-protein coupled receptors family 1 profile domain-containing protein): (Nematoda Life Stage, in situ reporter) PMID:19356718
- mgl-1 (G-protein coupled receptors family 3 profile domain-containing protein;putative metabotropic glutamate receptor mgl-1): (Nematoda Life Stage, in situ reporter) PMID:33378642; (Nematoda Life Stage, in situ reporter) PMID:18680713; 2 more
- ceh-41 (Homeobox domain-containing protein): (L4 larva Ce, in situ reporter) PMID:32814896
- cng-1 (Cyclic nucleotide-binding domain-containing protein): (Nematoda Life Stage, in situ reporter) PMID:21414922
- gcy-28 (Receptor-type guanylate cyclase gcy-28): (Nematoda Life Stage, in situ reporter) PMID:21414922; (Nematoda Life Stage, in situ reporter) PMID:24353061
- ceh-74 (Homeobox domain-containing protein): (L4 larva Ce, in situ reporter) PMID:32814896
- mod-1 (Serotonin-gated chloride channel mod-1): (Nematoda Life Stage, in situ reporter) PMID:22491324; (Nematoda Life Stage, in situ reporter) PMID:19193891
- pnc-1 (nicotinamidase): (Nematoda Life Stage, in situ reporter) PMID:24753121
- vglu-2 (Major facilitator superfamily (MFS) profile domain-containing protein): (adult Ce, expression assay) PMID:31776169; (larva Ce, expression assay) PMID:31776169
- ceh-88 (Homeobox domain-containing protein): (L4 larva Ce, in situ reporter) PMID:32814896
- ace-4 (Carboxylic ester hydrolase): (Nematoda Life Stage, in situ reporter) PMID:26705699
- ceh-48 (One cut domain family member): (L4 larva Ce, in situ reporter) PMID:32814896
- lgc-56 (Ligand-Gated ion Channel;Ligand-gated ion channel 50): (Nematoda Life Stage, in situ reporter) PMID:33378642
- ckr-1 (G-protein coupled receptors family 1 profile domain-containing protein): (Nematoda Life Stage, in situ reporter) PMID:34766905
- mgl-3 (G-protein coupled receptors family 3 profile domain-containing protein): (Nematoda Life Stage, in situ reporter) PMID:33378642
- ceh-38 (Homeobox protein ceh-38;One cut domain family member): (L4 larva Ce, in situ reporter) PMID:32814896
- egl-13 (HMG box domain-containing protein;Transcription factor egl-13): (Nematoda Life Stage, in situ reporter) PMID:35119366
- cog-1 (Homeobox domain-containing protein): (L4 larva Ce, in situ reporter) PMID:32814896; (Nematoda Life Stage, in situ reporter) PMID:12482710
- ttx-3 (LIM/homeobox protein ttx-3): (L4 larva Ce, expression assay) PMID:32814896; (Nematoda Life Stage, in situ reporter) PMID:24353061; 1 more
- dkf-1 (Serine/threonine-protein kinase dkf-1): (Nematoda Life Stage, in situ reporter) PMID:16613841
- mps-4 (MinK-related peptide, potassium channel accessory subunit protein 4): (Nematoda Life Stage, in situ reporter) PMID:15799965
- npr-11 (Putative neuropeptide Y receptor 11): (Nematoda Life Stage, in situ reporter) PMID:20364145; (Nematoda Life Stage, in situ reporter) PMID:32576621
- efn-2 (Ephrin RBD domain-containing protein): (Nematoda Life Stage, in situ reporter) PMID:23979582
- ntr-2 (Nematocin receptor 2): (Nematoda Life Stage, in situ reporter) PMID:23112335
- cho-1 (High-affinity choline transporter 1): (Nematoda Life Stage, in situ reporter) PMID:33378642; (Nematoda Life Stage, in situ reporter) PMID:24353061; 1 more
- srab-4 (Serpentine Receptor, class AB (Class A-like)): (Nematoda Life Stage, in situ reporter) PMID:15618405
- ace-3 (Carboxylic ester hydrolase): (Nematoda Life Stage, in situ reporter) PMID:26705699
